Gene set: pip
Organism: Homo sapiens
Source: Harmonizome dataset GeneRIF Biological Term Annotations
Set type: biological term
Association: gene-biological term associations from literature-supported statements describing functions of genes
Measurement: association by literature curation
prolactin-induced protein.  (NCBI Entrez Gene Database, 5304)

Genes (15):
AZGP1, EZR, IPMK, NR5A1, PCNA, PI4KA, PIP, PLD2, POLH, PTEN, RTEL1, RUNX2, SEMG1, STAT5A, SYNJ2
